# Dyschromatopsia

Organism: Homo sapiens
Source: Human Phenotype Ontology gene annotations

A form of colorblindness in which only two of the three fundamental colors can be distinguished due to a lack of one of the retinal cone pigments.

Genes with this phenotype in their diseases (53):
- MORC2 (MORC family CW-type zinc finger 2): Autosomal dominant Charcot-Marie-Tooth disease type 2Z (ORPHA:466768, occasional)
- MTRFR (mitochondrial translation release factor in rescue): Combined oxidative phosphorylation defect type 7 (ORPHA:254930, occasional)
- ADAM9 (ADAM metallopeptidase domain 9): Cone rod dystrophy (ORPHA:1872, frequent)
- PRPH2 (peripherin 2): Cone rod dystrophy (ORPHA:1872, frequent); Central areolar choroidal dystrophy (ORPHA:75377, very rare)
- UBAP1L (ubiquitin associated protein 1 like): Cone rod dystrophy (ORPHA:1872, frequent)
- CACNA2D4 (calcium voltage-gated channel auxiliary subunit alpha2delta 4): Cone rod dystrophy (ORPHA:1872, frequent)
- MCAT (malonyl-CoA-acyl carrier protein transacylase): optic atrophy 15 (OMIM:620583, 1/1)
- SEMA4A (semaphorin 4A): Cone rod dystrophy (ORPHA:1872, frequent)
- TMEM126A (transmembrane protein 126A): autosomal recessive optic atrophy, OPA7 type (OMIM:612989)
- PDE6C (phosphodiesterase 6C): cone dystrophy 4 (OMIM:613093, 7/7)
- RAB28 (RAB28, member RAS oncogene family): Cone rod dystrophy (ORPHA:1872, frequent)
- CDHR1 (cadherin related family member 1): Cone rod dystrophy (ORPHA:1872, frequent)
- AIPL1 (AIP like 1 HSP90 co-chaperone): Cone rod dystrophy (ORPHA:1872, frequent)
- POC1B (POC1 centriolar protein B): Cone rod dystrophy (ORPHA:1872, frequent)
- CRX (cone-rod homeobox): Cone rod dystrophy (ORPHA:1872, frequent)
- SAG (S-antigen visual arrestin): Oguchi disease (ORPHA:75382)
- FSD1L (fibronectin type III and SPRY domain containing 1 like): Cone rod dystrophy (ORPHA:1872, frequent)
- IMPG1 (interphotoreceptor matrix proteoglycan 1): retinitis pigmentosa 91 (OMIM:153870)
- UNC119 (unc-119 lipid binding chaperone): Cone rod dystrophy (ORPHA:1872, frequent)
- BEST1 (bestrophin 1): autosomal dominant vitreoretinochoroidopathy (OMIM:193220, occasional)
- GUCA1A (guanylate cyclase activator 1A): Cone rod dystrophy (ORPHA:1872, frequent); Central areolar choroidal dystrophy (ORPHA:75377, very rare)
- TOP3A (DNA topoisomerase III alpha): Autosomal recessive progressive external ophthalmoplegia (ORPHA:254886, occasional)
- OPA1 (OPA1 mitochondrial dynamin like GTPase): optic atrophy with or without deafness, ophthalmoplegia, myopathy, ataxia, and neuropathy (OMIM:125250, 1/1)
- CNGA3 (cyclic nucleotide gated channel subunit alpha 3): Cone rod dystrophy (ORPHA:1872, frequent)
- MECR (mitochondrial trans-2-enoyl-CoA reductase): Optic Atrophy 16 (OMIM:620629, 2/2)
- RAX2 (retina and anterior neural fold homeobox 2): Cone rod dystrophy (ORPHA:1872, frequent)
- TK2 (thymidine kinase 2): Autosomal recessive progressive external ophthalmoplegia (ORPHA:254886, occasional)
- MFSD8 (major facilitator superfamily domain containing 8): Cone rod dystrophy (ORPHA:1872, frequent)
- OPN1MW (opsin 1, medium wave sensitive): Cone rod dystrophy (ORPHA:1872, frequent)
- RPGRIP1 (RPGR interacting protein 1): Cone rod dystrophy (ORPHA:1872, frequent)
- CFAP410 (cilia and flagella associated protein 410): Cone rod dystrophy (ORPHA:1872, frequent)
- CFAP418 (cilia and flagella associated protein 418): Cone rod dystrophy (ORPHA:1872, frequent)
- RIMS1 (regulating synaptic membrane exocytosis 1): Cone rod dystrophy (ORPHA:1872, frequent)
- PROM1 (prominin 1): retinal macular dystrophy type 2 (OMIM:608051); Cone rod dystrophy (ORPHA:1872, frequent)
- CNGB3 (cyclic nucleotide gated channel subunit beta 3): achromatopsia 3 (OMIM:262300, 1/3)
- ABCA4 (ATP binding cassette subfamily A member 4): Cone rod dystrophy (ORPHA:1872, frequent)
- ATF6 (activating transcription factor 6): Cone rod dystrophy (ORPHA:1872, frequent)
- OPN1LW (opsin 1, long wave sensitive): Cone rod dystrophy (ORPHA:1872, frequent)
- DRAM2 (DNA damage regulated autophagy modulator 2): Cone rod dystrophy (ORPHA:1872, frequent)
- TLCD3B (TLC domain containing 3B): Cone rod dystrophy (ORPHA:1872, frequent)
- RPGR (retinitis pigmentosa GTPase regulator): Cone rod dystrophy (ORPHA:1872, frequent)
- POLG (DNA polymerase gamma, catalytic subunit): progressive external ophthalmoplegia with mitochondrial DNA deletions, autosomal recessive 1 (OMIM:258450, occasional); Autosomal recessive progressive external ophthalmoplegia (ORPHA:254886, occasional)
- PITPNM3 (PITPNM family member 3): Cone rod dystrophy (ORPHA:1872, frequent)
- TTLL5 (tubulin tyrosine ligase like 5): Cone rod dystrophy (ORPHA:1872, frequent)
- GRK1 (G protein-coupled receptor kinase 1): Oguchi disease (ORPHA:75382)
- CACNA1F (calcium voltage-gated channel subunit alpha1 F): Cone rod dystrophy (ORPHA:1872, frequent)
- AFG3L2 (AFG3 like matrix AAA peptidase subunit 2): optic atrophy 12 (OMIM:618977, 1/1)
- CEP78 (centrosomal protein 78): cone-rod dystrophy and hearing loss 1 (OMIM:617236, 1/3)
- PDE6H (phosphodiesterase 6H): achromatopsia 6 (OMIM:610024, 3/3)
- RRM1 (ribonucleotide reductase catalytic subunit M1): Autosomal recessive progressive external ophthalmoplegia (ORPHA:254886, occasional)
- GUCY2D (guanylate cyclase 2D, retinal): cone-rod dystrophy 6 (OMIM:601777, 6/6); Cone rod dystrophy (ORPHA:1872, frequent); Central areolar choroidal dystrophy (ORPHA:75377, very rare)
- NMNAT1 (nicotinamide nucleotide adenylyltransferase 1): Cone rod dystrophy (ORPHA:1872, frequent)
- OPN1SW (opsin 1, short wave sensitive): blue color blindness (OMIM:190900)

Further genes annotated to more specific terms (11):
- NDUFS2 (NADH:ubiquinone oxidoreductase core subunit S2)
- FGF14 (fibroblast growth factor 14)
- TRIM44 (TRIM family member 44)
- ACO2 (aconitase 2)
- NR2E3 (nuclear receptor subfamily 2 group E member 3)
- OPA3 (outer mitochondrial membrane lipid metabolism regulator OPA3)
- PAX6 (paired box 6)
- RBP4 (retinol binding protein 4)
- DNM1L (dynamin 1L)
- C1QTNF5 (C1q and TNF related 5)
- FOXC1 (forkhead box C1)

Identifier: HP:0007641
Synonyms: Color blindness; Colour blindness
Parent terms: is a Color vision defect
Child terms with annotated genes: Red-green dyschromatopsia (15); Dichromacy (1); Anomalous trichromacy (11)
